Organism: Homo sapiens
Source: ChEA3 tissue library, muscle
Content: genes co-expressed with the factor in samples of this tissue

Co-expressed genes (300):
FEZF1, TTR, MLLT3, AHSG, PAX6, MIXL1, RAX, NELL2, RIT1, DCD, SLC60A2P1, MMAB, RP11-484L7.1, WNT3A, SOX2, PLSCR5, AFP, FZD3, FGA, FGG, TF, ARID3A, ARHGEF26, SPATA4, CCNI2,
CIMIP1, RP13-93L13.2, STOML3, SCYL3, PLD5, APOC3, RPS23P8, RGS16, SHH, SPATA17, HTATSF1P1, RPS6P7, RP11-24B13.2, LMX1A, BEX3, RP5-994D16.11, AC006509.7, EYA1, WNT8B, VSX2, LIM2, Z97634.3, RP11-290O12.1, RP11-179A10.2, ZNF688,
RPS20P2, RPS20P35, AC016700.6, RP11-390K5.1, HIC2, DRC1, BCL11A, RP11-354K4.1, CH507-152C13.3, RP1-190J20.2, RP11-483E23.3, UNC93A, KATNBL1P1, APOA2, PCDHA1, RP11-567B20.2, APOA4, UBXN6, TTI2, AP000619.5, FGB, RP11-358L22.2, RP11-113I24.1, RP11-761N21.2, PLAG1,
CRABP1, SINHCAF, HNRNPA1P40, ADAMTS19, RPL39P3, SKIDA1, AC005752.10, MTND6P10, RPL41P2, EFNA5, APOA1, EXPH5, GARIN2, DAPL1, SLC22A7, H2AC18, SRGAP1, PPM1H, CSAG1, CAPN12, RP11-324H7.1, RP11-344L13.1, CRB1, HDHD3, TEKT1,
GNRH2, MSR1, RP11-694O4.1, PAQR8, SOX4, MYADML, OTX1, RP11-563H6.1, RP11-107P7.2, ZNF333, H1-3, SPINT2, PRTG, CSAG3, FGF19, SIX3, AC005255.3, RP11-328L11.1, RP11-1217F2.18, RBM22P2, ISL1, RP5-928E24.4, NEUROG1, ARID3B, MTND2P7,
RP11-404G16.2, RGS12, RP11-154D6.2, BEX1, ANKRD13D, VN1R36P, PCDHA5, SALL4, H2BC9, LYPD4, CRB2, RHD, F2, TEKT2, RP11-691N7.6, SLC2A14, ATOH7, CNTNAP2, H2AC7, CTD-2224J9.4, DSG2, MTND1P23, AC012497.2, UGT2B11, CTC-575D19.1,
DSC2, SSC4D, MC4R, ZNF397, POU4F2, SLC2A3, QPRT, INPP5F, ZNF280B, H4C3, MTND6P13, AL031601.5, RP6-166C19.22, BEX4, HES5, TYR, VN1R31P, IGF2BP1, TBR1, RP11-1217F2.17, OPRPN, RHPN2, LHX5, FABP5P4, NF1P3,
HPX, TGIF2, TUBB2B, QRFPR, LIN28B, TET1, SALL2, MTND2P6, TRIM71, H4C6, ZNF738, NANOGNBP1, RAB38, TCEAL5, CES1P2, RIC8B, ACVR2B, CNNM2, CNMD, PTMA, SPACA1, H3C11, FAM169A, KRT19, GSTA3,
PURG, H3C4, BIK, B3GAT2, RAB28P1, NEUROD1, BLOC1S3, MYCN, BTBD17, OR8V1P, CHRNA3, RND2, USP51, NSUN7, RP11-628J14.1, FREM2, OR7E41P, OLFM3, OR52J1P, CTD-2062F14.2, OR5T3, TSPAN6, CXXC4, CCKBR, ZNF462,
GPM6A, RPSAP48, NELFA, CTD-2272G21.1, STPG1, LEF1, GCNT4, OR4U1P, OR6C71P, STK24, CFAP144, ZBBX, TRH, KCNMB4, MIR1915HG, HNRNPDP2, SOCS2, NAP1L6P, RP3-499B10.3, VN1R17P, ASCL4, KRT8, LCMT2, RCOR2, ZNHIT1,
APOBEC3D, TMEM144, NR6A1, CMTM7, UNC5C, WASF1, LHX2, RP11-123C21.2, RP11-404E12.1, WNK3, ARL5B, ORM1, GAGE12H, PBX3, MAP3K1, YY1, MSX2, RFC3P1, RPS29P24, NCCRP1, H3-3A, LIX1, APOOP1, GSTA2, LRRTM1,
H2AC8, SERPINB9, NEK2, ZNF124, ELAPOR2, KIF5C, PLEKHA8, CSRP2, DNMT3B, TCP11X1, KDM1A, PRODH2, ZIC3, AC026271.5, SALL1, KDM5B, PCYT1B, AC073055.2, PFKFB4, OR6C74, IPO5P1, CXADR, SERINC5, COL2A1, OR5M12P

Transcription factor: OTX2 (orthodenticle homeobox 2)
